Relations of Homo sapiens TCN1 in curated interaction databases, through Pathway Commons

TCN1 interacts with ATF1 (BIND) [PMID 15806162]; ATF2 (BIND) [PMID 15546613]; BCL3 (BIND) [PMID 15829968]; CBL (BioGRID) [PMID 11788601]; CHUK (BIND) [PMID 15494311, 15808510]; CREB1 (BIND) [PMID 15806162]; CREBBP (BIND) [PMID 15808510]; CTNNB1 (BIND) [PMID 15592430, 15829968]; DDX31 (IntAct/BioGRID) [PMID 28514442, 33961781]; E2F1 (BIND) [PMID 11799067, 15574337]; E2F2 (BIND) [PMID 15574337]; E2F3 (BIND) [PMID 15574337]; E2F4 (BIND) [PMID 11799067, 15525513, 15782160]; EBF2 (BioGRID) [PMID 33961781]; ELK1 (BIND) [PMID 15806162]; EP300 (BIND) [PMID 15494311]; ERBB2 (BIND) [PMID 15380516]; ERCC3 (BIND) [PMID 15893730]; ESR1 (BIND) [PMID 15808510]; ESX1 (BIND) [PMID 15897875]; FNDC5 (BioGRID) [PMID 33961781]; GNG8 (BioGRID) [PMID 33961781]; GTF2B (BIND) [PMID 15897875]; H3-4 (BIND) [PMID 15494311]; HDAC3 (BIND) [PMID 15494311, 15829968].
TCN1 interacts with IFI35 (BIND) [PMID 15380516]; IKBKB (BIND) [PMID 15494311]; ITLN2 (BioGRID) [PMID 33961781]; JPH3 (IntAct) [PMID 32814053]; JUN (BIND) [PMID 15546613, 15806162]; KAT5 (BIND) [PMID 15829968]; KLF2 (BIND) [PMID 15735666]; MAP3K1 (BIND) [PMID 15829968]; MBD1 (BIND) [PMID 14633992]; MBD2 (BIND) [PMID 14633992]; MBD3 (BIND) [PMID 14633992]; MECP2 (BIND) [PMID 14633992]; MED1 (BIND) [PMID 15989967]; MYC (BIND) [PMID 15856024]; MYCN (BIND) [PMID 15660126]; NCOA3 (BIND) [PMID 15808510]; NCOR1 (BIND) [PMID 15829968]; NCOR2 (BIND) [PMID 15494311]; NFKB1 (BIND) [PMID 15494311, 15829968]; ORC2 (BIND) [PMID 15910003]; PIAS2 (BIND) [PMID 15580267]; POLR2A (BIND) [PMID 15565158, 15808510, 15829968, 15899964]; RB1 (BIND) [PMID 15716956]; RBL2 (BIND) [PMID 15525513]; RELA (BIND) [PMID 15494311, 15652748, 15660126].
TCN1 interacts with RUVBL1 (BIND) [PMID 15829968]; RUVBL2 (BIND) [PMID 15829968]; SERPINB13 (BIND) [PMID 15829968]; SFXN4 (BioGRID) [PMID 33961781]; SP1 (BIND) [PMID 11988536]; SRF (BIND) [PMID 15806162]; TAB2 (BIND) [PMID 15829968]; TAF1 (BIND) [PMID 15899964, 15988478]; TIMM10 (BioGRID) [PMID 33961781]; UBE2D1 (BIND) [PMID 15494311]; XRCC5 (BIND) [PMID 15910003]; YWHAE (BIND) [PMID 15494311]; ZBTB17 (BIND) [PMID 15856024]; ZBTB33 (BIND) [PMID 15543138].